Organism: Homo sapiens
Source: Enrichr library GWAS Catalog 2025
Set type: genes mapped to variants associated with a trait
Resource: https://www.ebi.ac.uk/gwas

Genes (29):
GNG4, G2E3, PARP8, TRDN, TMX3, TMOD1, NT5C1B-RDH14, NKAIN2, RHOC, RBM19, LHX5, KAZN, MAP2K6, CNTN1, PRR5-ARHGAP8, RSPH14, ZNF850, EPAS1, KCNJ16, ATP5PO, PRDM2, RAB36, FAM181B, PHF21B, ZNF260,
LRRK2, ST7L, PRKCE, PRKD1

Gene list: CEREBRAL AMYLOID DEPOSITION IN APOEE4 NON-CARRIERS (PET IMAGING)
